sideroblastic anemia
Rattus norvegicus, Rat Genome Database disease ontology annotations

A microcytic anemia where the bone marrow produces ringed sideroblasts rather than healthy red blood cells (erythrocytes).

Identifier: DOID:8955
Synonyms: hypochromic anemia with iron loading; sideroblastic anemias
Parent terms: is a microcytic anemia; is a aplastic anemia; is a Refractory Anemia
Child terms with annotated genes: X-linked sideroblastic anemia with ataxia (1); sideroblastic anemia 1 (1); autosomal recessive pyridoxine-refractory sideroblastic anemia 2 (2); autosomal dominant sideroblastic anemia 4 (1); sideroblastic anemia 5 (1); myopathy, lactic acidosis, and sideroblastic anemia (3); sideroblastic anemia with B-cell immunodeficiency, periodic fevers, and developmental delay (1); autosomal recessive pyridoxine-refractory sideroblastic anemia 3 (1); HYDROPS, LACTIC ACIDOSIS, AND SIDEROBLASTIC ANEMIA (1); Hypochromic Microcytic Anemia with Iron Overload 1 (1); Autosomal Sideroblastic Anemia (1)
Evidence codes: ISO sequence orthology

Genes annotated directly (13):
- Pus1 (pseudouridine synthase 1): ISO from ClinVar PMID:25741868
- Alad (aminolevulinate dehydratase): ISO PMID:5891055
- Gdf15 (growth differentiation factor 15): ISO from CTD PMID:19036111
- mt-Co1 (cytochrome c oxidase I, mitochondrial): ISO from ClinVar
- Abcb7 (ATP binding cassette subfamily B member 7): ISO from CTD PMID:16892088; ISO PMID:18398482
- Calr (calreticulin): ISO PMID:24325359
- Tfrc (transferrin receptor): ISO PMID:21326867
- Sod2 (superoxide dismutase 2): ISO from CTD PMID:16910769
- Hspa9 (heat shock protein family A (Hsp70) member 9): ISO from CTD
- Slc19a2 (solute carrier family 19 member 2): ISO from ClinVar PMID:19643445
- Slc25a38 (solute carrier family 25, member 38): ISO from CTD PMID:19412178
- Glrx5 (glutaredoxin 5): ISO from CTD PMID:18637800
- Alas2 (5'-aminolevulinate synthase 2): ISO from ClinVar PMID:16446107; ISO from CTD PMID:16716198 | susceptibility, ISO PMID:7949148

Further genes annotated to more specific terms (7):
Slc11a2, mt-Atp6, Lars2, Hscb, Yars2, Trnt1, Arsa
